# TG(18:3(6Z,9Z,12Z)/18:4(6Z,9Z,12Z,15Z)/22:2(13Z,16Z))

Organism: Homo sapiens
Source: Harmonizome dataset HMDB Metabolites of Enzymes
Set type: metabolite
Association: protein-metabolite associations by manual literature curation
Measurement: association by literature curation

Genes (34):
- APOA1 (apolipoprotein A1)
- APOA4 (apolipoprotein A4)
- APOA5 (apolipoprotein A5)
- APOB (apolipoprotein B)
- APOC3 (apolipoprotein C3)
- APOE (apolipoprotein E)
- CD36 (CD36 molecule (CD36 blood group))
- CEL (carboxyl ester lipase)
- CES1 (carboxylesterase 1)
- CETP (cholesteryl ester transfer protein)
- CPT1A (carnitine palmitoyltransferase 1A)
- CPT1B (carnitine palmitoyltransferase 1B)
- CPT2 (carnitine palmitoyltransferase 2)
- DGAT1 (diacylglycerol O-acyltransferase 1)
- DGAT2 (diacylglycerol O-acyltransferase 2)
- LIPA (lipase A, lysosomal acid type)
- LIPC (lipase C, hepatic type)
- LIPE (lipase E, hormone sensitive type)
- LIPF (lipase F, gastric type)
- LIPG (lipase G, endothelial type)
- LPL (lipoprotein lipase)
- MGLL (monoglyceride lipase)
- MOGAT1 (monoacylglycerol O-acyltransferase 1)
- MOGAT2 (monoacylglycerol O-acyltransferase 2)
- MOGAT3 (monoacylglycerol O-acyltransferase 3)
- MTTP (microsomal triglyceride transfer protein)
- P4HB (prolyl 4-hydroxylase subunit beta)
- PLB1 (phospholipase B1)
- PNLIP (pancreatic lipase)
- PNLIPRP1 (pancreatic lipase related protein 1)
- PNLIPRP2 (pancreatic lipase related protein 2 (gene/pseudogene))
- PNPLA3 (patatin like domain 3, 1-acylglycerol-3-phosphate O-acyltransferase)
- PNPLA4 (patatin like domain 4, phospholipase and triacylglycerol lipase)
- SLC27A1 (solute carrier family 27 member 1)

Link: http://www.hmdb.ca/metabolites/HMDB53185
